# Chromosome Breaks

Organism: Homo sapiens
Source: DisGeNET, all sources
Class: Cell or Molecular Dysfunction

Score 0.3 or more (14):
- BRCA1 (BRCA1 DNA repair associated)
- CAT (catalase)
- CD40LG (CD40 ligand)
- DDX11 (DEAD/H-box helicase 11)
- DFFB (DNA fragmentation factor subunit beta)
- EZH2 (enhancer of zeste 2 polycomb repressive complex 2 subunit)
- GSTM1 (glutathione S-transferase mu 1)
- H2AX (H2A.X variant histone)
- IL4 (interleukin 4)
- MYC (MYC proto-oncogene, bHLH transcription factor)
- NFE2L2 (NFE2 like bZIP transcription factor 2)
- SUV39H1 (SUV39H1 histone lysine methyltransferase)
- EHMT2 (euchromatic histone lysine methyltransferase 2)
- CDKN2B-AS1 (CDKN2B and CDKN2A antisense cis and trans regulatory RNA 1)

UMLS: C0333704
